# Uterus-immune cell

Organism: Homo sapiens
Source: Harmonizome dataset Tabula Sapiens Gene-Cell Associations
Set type: cell type
Association: gene-cell type associations by differential expression of gene across cell types
Measurement: gene expression by RNA-seq

immune cell from uterus associated with unmapped (Tabula Sapiens)

Genes (100):
GNLY, GAPDHS, CDCA5, CLSPN, TK1, CKAP2L, GZMB, SCX, CTSW, B4GALNT1, E2F1, CEP55, SPC25, KIR2DL4, CCL3L1, KIF2C, BIRC5, SYCE2, TYMS, NCAPG, MKI67, E2F7, RAD51AP1, TNFRSF18, KIFC1,
ALOX5AP, TTN, PRPS2, ENO3, RRM2, AURKB, TOP2A, TPM1, MMP11, NUSAP1, TNF, HACD1, GTSE1, NREP, NEFH, FAM111B, DRAXIN, CDT1, LAMP3, KHK, ASB2, CCL4L2, CENPM, AGMAT, PKMYT1,
CSTB, SLC8A1, KLK1, KIF11, ACP5, GHRL, HLA-DRB5, FBN2, C1QB, HSPA6, GATM, TCAP, APOC1, IL4I1, TXNDC5, ROM1, BAMBI, UBE2T, CENPN, SLC25A4, PFKP, CNFN, LAPTM4B, IGF2BP3, LPCAT1,
AKR1B1, STMN1, KIF15, CRYZ, KIF26B, PKIA, CLIC3, CENPF, VSIG8, MLLT11, KRT81, IFI6, EMC10, S100B, ASPM, CRYAB, SCUBE3, GSTM3, NAV1, SHCBP1, NCAM1, CPS1, CCL18, CSTA, CHEK1
